Curated Gene Ontology annotations of one organism
Evidence codes: ISS sequence or structural similarity

cellular response to nitrogen levels (biological process, GO:0043562)
- tnrA (HTH-type transcriptional regulator TnrA): involved in, ISS

nitrogen catabolite activation of transcription (biological process, GO:0090294)
- tnrA: involved in, ISS

Organism: Priestia megaterium WSH-002
